phosphatidylinositol phospholipase c activity
Homo sapiens, Harmonizome dataset GO Molecular Function Annotations

Catalysis of the reaction: 1-phosphatidyl-1D-myo-inositol 4,5-bisphosphate + H(2)O = 1,2-diacylglycerol + 1D-myo-inositol 1,4,5-trisphosphate + H(+). (Gene Ontology, GO_0004435)

Link: http://amigo.geneontology.org/amigo/term/GO:0004435
Set type: molecular function
Association: gene-molecular function associations from curated gene annotations
Measurement: association by literature curation

Genes (28):
- PLCD4 (phospholipase C delta 4)
- PLCB4 (phospholipase C beta 4)
- PLCG2 (phospholipase C gamma 2)
- CCR1 (C-C motif chemokine receptor 1)
- PLCH2 (phospholipase C eta 2)
- BDKRB2 (bradykinin receptor B2)
- CCR5 (C-C motif chemokine receptor 5)
- PLCL2 (phospholipase C like 2)
- PLCZ1 (phospholipase C zeta 1)
- CCL5 (C-C motif chemokine ligand 5)
- CHRM1 (cholinergic receptor muscarinic 1)
- PLCH1 (phospholipase C eta 1)
- EDNRA (endothelin receptor type A)
- PLCD3 (phospholipase C delta 3)
- PLCB3 (phospholipase C beta 3)
- PLCB1 (phospholipase C beta 1)
- CASR (calcium sensing receptor)
- C3AR1 (complement C3a receptor 1)
- PLCB2 (phospholipase C beta 2)
- CCKBR (cholecystokinin B receptor)
- PLCD1 (phospholipase C delta 1)
- PLCG1 (phospholipase C gamma 1)
- CHRM5 (cholinergic receptor muscarinic 5)
- F2RL2 (coagulation factor II thrombin receptor like 2)
- PLD4 (phospholipase D family member 4)
- PLCE1 (phospholipase C epsilon 1)
- CHRM3 (cholinergic receptor muscarinic 3)
- PLCL1 (phospholipase C like 1 (inactive))
